Organism: Drosophila melanogaster
Source: FlyBase phenotype annotations (phenotypic class, or the anatomical structure affected)

Genes whose perturbation gives this phenotype (1):
- Gba1b (Glucocerebrosidase 1b): Gba1b<D370S> PMID:39404383

Phenotype: adult gnathal ganglion
Ventral region of the adult brain, consisting of the fused ganglia of the three gnathal neuromeres; mandibular, maxillary and labial (Ito et al., 2014). It is found beneath the esophagus in the ventral part of the subesophageal zone (Ito et al., 2014).
Identifier: FBbt:00014013
Synonyms: GNG
Parent terms: is a gnathal ganglion; part of adult central brain; part of adult subesophageal zone; part of adult subesophageal zone
